Disease: Ritscher-Schinzel syndrome 2
Species: Homo sapiens
Database: Alliance of Genome Resources disease annotations
Description: A Ritscher-Schinzel syndrome that has material basis in mutation in the CCDC22 gene on chromosome Xp11.
Identifier: DOID:0060572
Synonyms: CCDC22-RELATED CONDITION; RTSC2
Parent terms: is a Ritscher-Schinzel syndrome; is a X-linked recessive disease; is a intellectual disability
Evidence codes: IAGP association of genotype and phenotype

Associated genes (1):
- CCDC22 (CCC complex scaffolding subunit CCDC22): implicated, IAGP
